Transforming growth factor-beta-related
Homo sapiens, Harmonizome dataset InterPro Predicted Protein Domain Annotations

Link: https://www.ebi.ac.uk/interpro/entry/IPR015615
Set type: protein domain
Association: protein-protein domain associations by sequence similarity to domain signatures
Measurement: association by computational motif search

Genes (32):
- BMP10 (bone morphogenetic protein 10)
- BMP15 (bone morphogenetic protein 15)
- BMP2 (bone morphogenetic protein 2)
- BMP3 (bone morphogenetic protein 3)
- BMP4 (bone morphogenetic protein 4)
- BMP5 (bone morphogenetic protein 5)
- BMP6 (bone morphogenetic protein 6)
- BMP7 (bone morphogenetic protein 7)
- BMP8A (bone morphogenetic protein 8a)
- BMP8B (bone morphogenetic protein 8b)
- GDF1 (growth differentiation factor 1)
- GDF10 (growth differentiation factor 10)
- GDF11 (growth differentiation factor 11)
- GDF15 (growth differentiation factor 15)
- GDF2 (growth differentiation factor 2)
- GDF3 (growth differentiation factor 3)
- GDF5 (growth differentiation factor 5)
- GDF6 (growth differentiation factor 6)
- GDF7 (growth differentiation factor 7)
- GDF9 (growth differentiation factor 9)
- INHA (inhibin subunit alpha)
- INHBA (inhibin subunit beta A)
- INHBB (inhibin subunit beta B)
- INHBC (inhibin subunit beta C)
- INHBE (inhibin subunit beta E)
- LEFTY1 (left-right determination factor 1)
- LEFTY2 (left-right determination factor 2)
- MSTN (myostatin)
- NODAL (nodal growth differentiation factor)
- TGFB1 (transforming growth factor beta 1)
- TGFB2 (transforming growth factor beta 2)
- TGFB3 (transforming growth factor beta 3)
